Organism: Homo sapiens
Source: Probes & Drugs

Targets (9):
- ALDH1A1 (aldehyde dehydrogenase 1 family member A1): biochemical pActivity 4.55
- HPGD (15-hydroxyprostaglandin dehydrogenase): biochemical pActivity 4.6
- HSP90AA1 (heat shock protein 90 alpha family class A member 1): biochemical pActivity 5.45
- IMPA1 (inositol monophosphatase 1): biochemical pActivity 5.65
- KMT2A (lysine methyltransferase 2A): biochemical pActivity 4.7
- LMNA (lamin A/C): biochemical pActivity 4.6
- MEN1 (menin 1): biochemical pActivity 4.7
- PF3D7_1443900: biochemical pActivity 5.51
- RORC (RAR related orphan receptor C): biochemical pActivity 4.85

Compound: PD233774
